Relations of Homo sapiens AP1G2 in curated interaction databases, through Pathway Commons

AP1G2 interacts with AAGAB (IntAct/BioGRID) [PMID 26186194, 28514442, 31353312, 33961781]; ALB (BioGRID) [PMID 33961781]; AP1B1 (BioGRID) [PMID 32296183, 33961781, 35831314]; AP1G1 (BioGRID) [PMID 35831314]; AP1M1 (BioGRID) [PMID 35831314]; AP1M2 (IntAct/BioGRID) [PMID 26186194, 28514442, 33961781, 35831314]; AP1S1 (IntAct/BioGRID/HPRD) [PMID 9733768, 35831314]; AP1S2 (IntAct/BioGRID/HPRD) [PMID 9733768, 26496610, 28514442, 33961781]; AP1S3 (BioGRID) [PMID 33961781]; AP2B1 (BioGRID) [PMID 33961781]; AP2M1 (IntAct/BioGRID) [PMID 26186194, 28514442, 33961781]; APEX1 (BioGRID) [PMID 28986522]; ATG2B (IntAct/BioGRID) [PMID 28514442, 33961781]; ATG7 (BioGRID) [PMID 33961781]; ATXN1L (BioGRID) [PMID 16713569]; BCAR1 (BioGRID) [PMID 33001583]; CENPK (BioGRID) [PMID 25416956]; CHIA (BioGRID) [PMID 33961781]; CIAO2A (BioGRID) [PMID 33961781]; COMT (BioGRID) [PMID 33961781]; CRYBB3 (BioGRID) [PMID 33961781]; D2HGDH (BioGRID) [PMID 33961781]; EEF1AKMT3 (BioGRID) [PMID 33961781]; EGFR (IntAct/BioGRID) [PMID 23956138, 35384245]; GIT1 (BioGRID) [PMID 31868085].
AP1G2 interacts with GPAA1 (BioGRID) [PMID 33961781]; H2AP (BioGRID) [PMID 33961781]; HLA-DRA (BioGRID) [PMID 33961781]; IFNLR1 (BioGRID) [PMID 33961781]; IL27RA (IntAct/BioGRID) [PMID 28514442, 33961781]; INF2 (BioGRID) [PMID 33961781]; IST1 (BioGRID) [PMID 26344197]; KDM1A (IntAct/BioGRID) [PMID 23455924]; KIF5B (BioGRID) [PMID 35831314]; LRRK2 (IntAct) [PMID 24725412]; MYC (BioGRID) [PMID 29467282]; NEDD4 (BioGRID) [PMID 18772139]; NUDCD1 (IntAct) [PMID 29021621]; PIGS (BioGRID) [PMID 33961781]; PIGT (BioGRID) [PMID 33961781]; PIGU (BioGRID) [PMID 33961781]; PLEKHG7 (BioGRID) [PMID 33961781]; PPP4R1L (BioGRID) [PMID 33961781]; PRMT6 (IntAct/BioGRID) [PMID 23455924]; PUDP (BioGRID) [PMID 33961781]; RABEP1 (IntAct/BioGRID/HPRD) [PMID 12505986, 14665628]; RABGEF1 (HPRD) [PMID 12505986]; RAD51AP1 (HPRD) [PMID 14665628]; RBM14 (IntAct/BioGRID) [PMID 28514442, 33961781]; RBM3 (BioGRID) [PMID 26472337].
AP1G2 interacts with RNF13 (BioGRID) [PMID 33961781]; SDHAP2 (BioGRID) [PMID 33961781]; SF3B3 (BioGRID) [PMID 33961781]; SYNE4 (IntAct/BioGRID) [PMID 26186194, 28514442, 33961781]; SYNRG (IntAct/BioGRID/HPRD) [PMID 10477754, 10814529, 28514442, 33961781]; TAF1 (BIND) [PMID 12808131]; THBS2 (IntAct/BioGRID) [PMID 28514442, 33961781]; TMX3 (IntAct/BioGRID) [PMID 28514442, 33961781]; TOP3B (BioGRID) [PMID 35748872]; UBE2Z (IntAct) [PMID 19549727]; UBR7 (BioGRID) [PMID 35831314]; UPK3B (BioGRID) [PMID 33961781]; XPO1 (BioGRID) [PMID 26673895]; XRN1 (BIND/IntAct/BioGRID/HPRD) [PMID 15231747]; ZNF318 (IntAct/BioGRID) [PMID 28514442]; ZNRD2 (BioGRID) [PMID 33961781]; ZRANB1 (BioGRID) [PMID 35944360]; ZYG11B (IntAct/BioGRID) [PMID 28514442, 33961781].
AP1G2 is in a complex with AP1AR (CORUM) [PMID 15775984]; AP1B1 (CORUM) [PMID 9733768, 15775984, 21097499]; AP1G1 (CORUM) [PMID 9733768, 15775984]; AP1M1 (CORUM) [PMID 9733768, 15775984, 21097499]; AP1M2 (CORUM) [PMID 9733768, 15775984]; AP1S1 (CORUM) [PMID 9733768, 15775984, 21097499]; AP1S2 (CORUM) [PMID 9733768, 15775984]; AP1S3 (CORUM) [PMID 9733768, 15775984].